GOBP_REGULATION_OF_PROTEIN_CONTAINING_COMPLEX_ASSEMBLY
Homo sapiens, MSigDB 2026.2.Hs, GO biological process

regulation of protein-containing complex assembly

Exact source: GO:0043254

Members (391):
ABCA1, ABCA3, ABHD17A, ABHD8, ABITRAM, ABL1, ADCY7, ADD1, ADD2, ADD3, AIDA, AJUBA, AKAP9, ALOX15, AMBRA1, ANKRA2, ANKRD27, ANKRD53, APOE, ARF6, ARFGEF1, ARHGAP18, ARHGAP28, ARHGAP40, ARHGEF7,
ARL2, ARPC5, ARPC5L, ASB2, ATM, ATR, AVIL, BAG4, BAIAP2, BAIAP2L1, BAIAP2L2, BAK1, BAX, BBC3, BBS10, BCL11A, BCL2L11, BID, BIK, BIN1, BMF, BRCC3, BRK1, BRSK1, BTK,
C15orf62, CAMSAP1, CAMSAP2, CAMSAP3, CAND1, CAPG, CAPZA1, CAPZA2, CAPZA3, CAPZB, CARD8, CARMIL1, CARMIL2, CASP1, CASR, CAV3, CCL11, CCL21, CCL24, CCL26, CCR7, CD36, CDC42, CDC42EP1, CDC42EP2,
CDC42EP3, CDC42EP4, CDC42EP5, CDH17, CDH5, CDK5R1, CDK5RAP2, CFL1, CKAP5, CLASP1, CLASP2, CLEC7A, CLIP1, CLIP3, CLU, COTL1, CPTP, CRACD, CRBN, CREB1, CRYAB, CSF2, CSF3, CSNK1A1, CTNNBIP1,
CTTN, CXCL13, CYFIP1, CYFIP2, CYRIA, CYRIB, DAAM2, DAB2IP, DACT1, DCTN1, DDX3X, DHX33, DKK1, DNAJC6, DR1, DRAP1, DRG1, DUT, DYRK1A, EIF2AK2, EIF4G1, EML2, EP300, EPRS1, EPS8,
ESAM, EVL, FAM120A, FARP2, FBLIM1, FBXL2, FCHSD1, FCHSD2, FER, FERMT1, FERMT2, FES, FLII, FNIP1, FNIP2, FSCN1, GAK, GAPDH, GBA2, GBP2, GBP5, GFAP, GIT1, GNAS, GNL3L,
GSK3B, GSN, HAUS1, HAUS2, HAUS3, HAUS4, HAUS5, HAUS6, HAUS7, HAUS8, HAX1, HCFC1, HCK, HCLS1, HDAC6, HES1, HIP1R, HMGB1, HRK, HSF1, HSP90AA1, HSPA1A, HSPA1B, HSPA5, HSPA8,
IAPP, ICE1, IFI16, IFT54, IKBKE, IL5, INPP5J, INSM1, IRGM, ISG15, ISL1, JAM3, JMJD6, KANK1, KANK2, KANK3, KANK4, KCNK13, KCNK6, KIF14, KIF21A, KIF9, LAMP2, LATS1, LATS2,
LCAT, LCMT1, LGALS3, LMOD1, LMOD2, LMOD3, LRRK2, MAP1B, MAP2, MAPK8, MAPRE1, MAPRE3, MAPT, MARCHF5, MARK4, MAVS, MECP2, MED25, MEFV, MIR144, MIR17, MIR214, MMP1, MMP3, MPP7,
MTPN, MYADM, MYD88, NAPA, NAPB, NAV3, NCK1, NCK2, NCKAP1, NCKAP1L, NCLN, NEK7, NLRC3, NME7, NOP53, NRG1, NUMA1, OCLN, OGT, OPRD1, OR6A2, OSBPL2, P2RX7, P2RY12, PAK1,
PAK3, PARK7, PDE4DIP, PEX5, PFN1, PFN2, PFN3, PIEZO1, PINK1, PLCG2, PLEK, PLEKHG2, PPP2CA, PPP2CB, PREX1, PRKCD, PRKCE, PRKCZ, PRKD1, PRRT2, PRUNE1, PSMC6, PSRC1, PTGER4, PTK2B,
PTPN11, PTPN22, PYCARD, PYDC2, PYDC5, RACK1, RAF1, RALB, RAP1B, RASA1, RASIP1, RDX, RHOC, RIOK3, RNF4, RPL13A, RPS3, SCIN, SELP, SENP6, SEPTIN8, SH3GLB1, SKA1, SKAP1, SLAIN1,
SLAIN2, SLF1, SLF2, SLIT2, SNCA, SNX9, SORL1, SOST, SOX9, SPIDR, SRC, SSH1, SSH2, SSH3, STMN2, STMP1, STUB1, STX1A, STX1B, STXBP1, STXBP6, SUB1, SUMO1, SVIL, SVIP,
SYK, SYNCRIP, SYNGR3, SYP, TAL1, TBCD, TENM1, TERF1, TFIP11, TFRC, TGFB1, TGFBRAP1, THRA, TIRAP, TLR4, TLR6, TLR9, TMC8, TMOD1, TMOD2, TMOD3, TMOD4, TMSB4X, TNF, TNFSF18,
TOGARAM1, TP53, TPPP, TPPP2, TPPP3, TRABD2A, TRABD2B, TRAF2, TRAPPC12, TREM2, TRIM11, TRIM31, TRIM65, TRIOBP, TTBK1, TUBB4A, TWF1, TWF2, UBLCP1, ULK1, UNC13B, USP50, VASP, VCP, VEGFA,
VIL1, VILL, VPS11, VPS16, VPS18, VPS33A, VPS35, VPS39, VPS41, VPS8, WASHC2C, ZDHHC1, ZDHHC12, ZDHHC5, ZNF827, ZNFX1
